Organism: Mus musculus
Source: Gene Ontology annotations
Aspect: biological process
Evidence codes: IEA electronic annotation; IGI genetic interaction; IMP mutant phenotype; ISO sequence orthology; ISS sequence or structural similarity; TAS traceable author statement

Genes annotated directly (42):
- Ghsr (growth hormone secretagogue receptor): involved in, ISS; IEA; ISO
- Celf1 (CUGBP, Elav-like family member 1): acts upstream of or within, IMP PMID:17130239
- Bbs4 (Bardet-Biedl syndrome 4): acts upstream of or within, IMP PMID:18317593
- Nipbl (NIPBL cohesin loading factor): acts upstream of or within, IMP PMID:19763162
- Vil1 (villin 1): involved in, IGI with Ezr, Pls1 PMID:22114352
- Drd2 (dopamine receptor D2): acts upstream of or within, IMP PMID:11897683
- Gpr21 (G protein-coupled receptor 21): acts upstream of or within, IMP PMID:22155242
- Ppib (peptidylprolyl isomerase B): involved in, IEA; ISO
- Foxs1 (forkhead box S1): acts upstream of or within, IMP PMID:15964817
- Ghrhr (growth hormone releasing hormone receptor): acts upstream of or within, IMP PMID:10689811; IMP PMID:1270792; IGI with Socs2 PMID:15690087; IMP PMID:15690087; 3 more | involved in, IEA; ISO
- Bbs2 (Bardet-Biedl syndrome 2): acts upstream of or within, IMP PMID:18317593
- Ghr (growth hormone receptor): involved in, ISO
- Dio3 (deiodinase, iodothyronine type III): acts upstream of or within, IMP PMID:16410833
- Agt (angiotensinogen): acts upstream of or within, IMP PMID:12660889
- Chd7 (chromodomain helicase DNA binding protein 7): acts upstream of or within, IMP PMID:16207732
- Ghrh (growth hormone releasing hormone): acts upstream of or within, IMP PMID:15985453; IGI with Gh PMID:16246898; IMP PMID:16246898; ISO
- Ezr (ezrin): involved in, IGI with Pls1, Vil1 PMID:22114352
- Flt3 (FMS-like tyrosine kinase 3): acts upstream of or within, IMP PMID:20457904
- Sgip1 (SH3-domain GRB2-like (endophilin) interacting protein 1): involved in, ISO
- Creb1 (cAMP responsive element binding protein 1): acts upstream of or within, IMP PMID:16141355
- Igf2 (insulin-like growth factor 2): acts upstream of or within, IMP PMID:9203585
- Slc6a3 (solute carrier family 6 (neurotransmitter transporter, dopamine), member 3): acts upstream of or within, IMP PMID:9247269
- Stat5b (signal transducer and activator of transcription 5B): acts upstream of or within, IGI with Stat5a PMID:9630227; IMP PMID:9630227 | involved in, IEA
- Gh (growth hormone): acts upstream of or within, IGI with Ikzf1 PMID:16467156
- Dlg1 (discs large MAGUK scaffold protein 1): involved in, TAS PMID:12766944
- Csf1 (colony stimulating factor 1 (macrophage)): acts upstream of or within, IMP PMID:12865350
- Gpam (glycerol-3-phosphate acyltransferase, mitochondrial): acts upstream of or within, IMP PMID:12417724
- Pls1 (plastin 1 (I-isoform)): involved in, IGI with Ezr, Vil1 PMID:22114352
- Smo (smoothened, frizzled class receptor): involved in, IMP PMID:24548465
- Hmga2 (high mobility group AT-hook 2): acts upstream of or within, IMP PMID:14794889; IMP PMID:5051369; IMP PMID:7651535; IMP PMID:7958830
- Atp8a2 (ATPase, aminophospholipid transporter-like, class I, type 8A, member 2): acts upstream of or within, IMP PMID:1634998
- Tshr (thyroid stimulating hormone receptor): acts upstream of or within, IMP PMID:11530227
- Ikzf1 (IKAROS family zinc finger 1): acts upstream of or within, IGI with Gh PMID:16467156; IMP PMID:16467156
- Pex5 (peroxisomal biogenesis factor 5): acts upstream of or within, IMP PMID:10653000; IMP PMID:9288097
- Pou1f1 (POU domain, class 1, transcription factor 1): acts upstream of or within, IMP PMID:17015435; IMP PMID:7390396
- Bcl2 (B cell leukemia/lymphoma 2): acts upstream of or within, IMP PMID:11709185
- Sh3pxd2b (SH3 and PX domains 2B): involved in, IMP PMID:27711054
- Stat5a (signal transducer and activator of transcription 5A): acts upstream of or within, IGI with Stat5b PMID:9630227 | involved in, IEA
- Hsf1 (heat shock factor 1): acts upstream of or within, IMP PMID:10545106
- Sptbn4 (spectrin beta, non-erythrocytic 4): acts upstream of or within, IMP PMID:1634998
- Pou3f2 (POU domain, class 3, transcription factor 2): acts upstream of or within, IMP PMID:8543156
- Mkks (McKusick-Kaufman syndrome): acts upstream of or within, IMP PMID:18317593

GO term: positive regulation of multicellular organism growth
Any process that activates or increases the frequency, rate or extent of growth of an organism to reach its usual body size.
Identifier: GO:0040018
Synonyms: positive regulation of body growth; positive regulation of body size
Parent terms: is a regulation of multicellular organism growth; is a positive regulation of developmental growth; is a positive regulation of multicellular organismal process
Regulates: positively regulates multicellular organism growth
